# inositol 1,4,5-trisphosphate-gated calcium channel activity

Organism: Danio rerio
Source: Gene Ontology annotations
Aspect: molecular function
Evidence codes: IBA biological aspect of ancestor; IEA electronic annotation

Enables the transmembrane transfer of a calcium ion by a channel that opens when inositol 1,4,5-trisphosphate (IP3) has been bound by the channel complex or one of its constituent parts.

Genes annotated directly (4):
- itpr1b (inositol 1,4,5-trisphosphate receptor, type 1b): enables, IEA
- itpr1a (inositol 1,4,5-trisphosphate receptor, type 1a): enables, IEA
- itpr2 (inositol 1,4,5-trisphosphate receptor, type 2): enables, IEA; IBA
- itpr3 (inositol 1,4,5-trisphosphate receptor, type 3): enables, IEA

Identifier: GO:0005220
Synonyms: inositol 1,4,5-trisphosphate-sensitive calcium-release channel activity; inositol-1,4,5-trisphosphate receptor activity; InsP3 receptor; IP3 receptor activity
Parent terms: is a intracellularly gated calcium channel activity
